microRNA set: GO0006958 complement activation classical pathway
Species: Mus musculus
Database: miEAA, miRWalk GO mature

microRNAs (1):
- mmu-miR-17-5p
